CEBPB_myocyte_mm9_2
Mus musculus (genes given as human orthologs), Harmonizome dataset ENCODE Transcription Factor Binding Site Profiles

Set type: transcription factor binding site profile
Association: gene-transcription factor binding site profile associations by binding of transcription factor near transcription start site of gene in cell line
Measurement: transcription factor DNA-binding by ChIP-seq

Genes (780):
AACS, AARS1, ABCA12, ABCA5, ABCA8, ABCB8, ABCC5, ABCF2, ABHD11, ABRA, ABRAXAS1, ACAA1, ACAD8, ACADSB, ACOT2, ACOX2, ACSL1, ACSS2, ACTN3, ADGRL3, ADH7, ADIPOQ, ADM2, AEBP1, AFF1,
AFG3L2, AHI1, AIG1, AKR1B1, ALDH18A1, ALDH1L2, ALG1, ALG11, AMACR, AMZ2, ANAPC1, ANGPT1, ANGPTL6, ANKMY1, ANKMY2, ANKRD1, ANXA1, APBA3, APC, APMAP, ARF5, ARHGAP12, ARHGAP24, ARHGAP39, ARHGEF2,
ARID1A, ARID2, ARID5B, ARL1, ARMC5, ART3, ASB5, ASCC2, ASCC3, ASCL5, ASIC4, ASNS, ATF3, ATF4, ATF6, ATG10, ATG9B, ATP13A3, ATP1A3, ATP6V0A1, ATP6V1F, ATP6V1G2, ATP7B, ATRNL1, AVIL,
B4GALNT2, B9D2, BAALC, BBOF1, BBS5, BCAT1, BCDIN3D, BCL6, BHLHE40, BLNK, BLOC1S1, BLTP3A, BMS1, BOC, BTBD17, BTF3L4, BUD31, BZW2, C12orf57, C15orf62, C1QBP, C7orf25, C8orf48, C9orf43, CABP1,
CACUL1, CALCRL, CALHM5, CAMK2N2, CAMKMT, CAMP, CANT1, CAPZA2, CARS1, CAST, CAVIN4, CBX4, CCDC141, CCDC186, CCDC191, CCDC47, CCDC97, CCN4, CCNG2, CCP110, CD2BP2, CD47, CD74, CD9, CDH24,
CDK4, CDNF, CDSN, CEBPB, CEBPG, CENPL, CEP295, CEP95, CERKL, CFAP221, CHAC1, CHRD, CHRNA1, CHRND, CIAPIN1, CIART, CLCN6, CLEC12A, CLEC2D, CLIC4, CLK4, CLN5, CLUH, CMSS1, CNPY2,
CNTROB, COASY, COG5, COL12A1, COP1, COPE, COQ9, COTL1, COX15, COX19, COX6A2, CP, CR1L, CREB5, CREBZF, CRLS1, CRY2, CRYZL1, CSDE1, CSNK1A1, CSNK1G2, CTH, CUTC, CYB5R1, CYP39A1,
DARS2, DCAF6, DCLRE1C, DDIT3, DDIT4, DDX42, DDX49, DDX5, DEDD2, DESI1, DHRS7, DHRS7B, DHRS9, DHX33, DLD, DLEU2, DLEU7, DLX1, DNAJA3, DNAJB12, DNAJC15, DOC2B, DPAGT1, DPY19L4, DPYSL3,
DRAM1, DSE, DTHD1, DTNBP1, DUS4L, DUSP13B, DUSP6, DUT, DYNC1LI1, EBAG9, ECHDC3, ECHS1, ECT2, EDEM3, EID2B, EIF1, EIF2S2, EIF3C, EIF4A1, EIF4EBP1, EIF4EBP2, EMP2, ENC1, ENTPD5, EPG5,
EPHB6, EPRS1, ERH, ERI3, ERLIN1, ERLN, ERO1A, ESPNL, ESYT1, ESYT2, ETF1, ETS1, EVI5L, EXTL3, FAM111A, FAM13B, FAM168A, FANCL, FBXO11, FBXO31, FBXO32, FCRLB, FDXR, FETUB, FGF21,
FHL2, FIBIN, FIP1L1, FLAD1, FLNA, FLT1, FN1, FOXF2, FOXO3, FOXS1, FRRS1, FTSJ1, FUT1, FYRD1, G0S2, GADD45A, GADD45B, GARS1, GAS2, GBP2, GCC1, GDF15, GEMIN2, GHITM, GINS1,
GJB4, GLIPR2, GNG5, GOT1, GOT2, GPAT3, GPR153, GPT2, GPX4, GSK3A, GTF2F1, GTF3C6, GTSF1, GYS1, H2AC13, H2AC6, H2AJ, H2AZ2, H2BC13, H2BC4, H2BC9, H2BP2, H3C2, H3C3, H3C7,
H4C14, H4C16, H4C8, H6PD, HACD1, HACD2, HAS2, HAX1, HERPUD1, HIPK3, HJURP, HJV, HLX, HMBS, HMGN2, HMGXB3, HMOX1, HNRNPA3, HNRNPH1, HNRNPH3, HNRNPU, HNRNPUL2, HOXA1, HSPA14, HSPA5,
HSPA9, HYAL6P, HYLS1, IAH1, IARS1, ID1, IDS, IER2, IFI16, IFITM2, IFT172, IFT80, IGSF23, IKZF5, IL23A, IL6, IL6R, ILF2, INCENP, INSRR, IP6K2, IPPK, ISG20, ITGB5, ITGB7,
ITIH1, ITSN1, JAGN1, JAK2, JOSD1, KCNJ2, KDM4A, KDM6B, KDM7A, KIF21B, KIFC1, KLHL12, KLHL24, KLHL40, KNL1, KRT80, KRTCAP2, KSR1, KXD1, KYAT1, LARS1, LATS2, LENG9, LEPROTL1, LETM2,
LGALS3, LGALS8, LHFPL2, LIAT1, LITAF, LMBRD1, LOC100129361, LOC100505841, LONP1, LONRF1, LOX, LRRC14, LRRC17, LRRC8D, LRRK1, LSM14A, LTBR, LURAP1L, LZTFL1, MACROD1, MAFF, MAN1B1, MAP1B, MAP2K3, MAP3K20,
MAP3K8, MAP4, MAP7D1, MAPK14, MARCHF6, MARS1, MASP1, MBD6, MBNL2, MCM3, MCRIP1, MDFIC, MECOM, MEIG1, MEIS1, METTL21A, MFSD11, MFSD2A, MIA2, MID1IP1, MIDEAS, MIIP, MINDY1, MIR211, MIS18BP1,
MMP19, MNT, MORC3, MORF4L2, MPC2, MPG, MPHOSPH9, MRPL54, MTHFD1L, MTHFD2, MTHFR, MTNR1A, MTRFR, MYC, MYD88, MYH3, MYO1B, MYOG, NAPEPLD, NARS1, NATD1, NCAM1, NDRG1, NDUFS7, NEAT1,
NEK6, NEURL4, NFE2L2, NFIL3, NFKBIA, NFKBIL1, NFKBIZ, NFU1, NFXL1, NIBAN1, NIBAN2, NMNAT2, NMT1, NNT, NOS2, NPR1, NQO2, NSUN4, NTRK1, NUAK2, NUDT21, NUP35, NUPR1, OGFOD1, OGT,
OPTC, ORAI2, ORMDL3, OSMR, OSTN, OTUD7B, PAFAH1B2, PALM2AKAP2, PALMD, PATE1, PAXBP1, PCF11, PCK2, PCSK2, PDAP1, PDSS1, PDYN, PEF1, PER1, PEX16, PHF10, PHYHD1, PLCL2, PLEKHA4, PLEKHG3,
PLEKHH2, PLIN4, PLK3, PLSCR4, PNP, POLDIP3, POLE3, POLR3E, POP5, POU2AF1, PPIA, PPL, PPP1CC, PPP1R10, PPP1R14B, PPP1R15A, PPP1R15B, PPP1R27, PPP2R5A, PREPL, PRKAG1, PRKAG2, PRMT3, PRR13, PRUNE1,
PRXL2C, PSAT1, PSEN1, PSMB3, PSTPIP2, PTBP1, PTGR3, PTGS2, PTP4A1, PTPN12, PTPN23, PTPRK, PURB, PXK, PYCR1, QTRT2, R3HCC1L, RAB1A, RAD21, RAD23B, RAD51B, RAI1, RANGAP1, RBFOX2, RBM39,
RBM4, RC3H2, RCC2, RCHY1, RDH10, RECQL4, REEP2, RHBDD1, RHEB, RHOA, RHOBTB1, RHOQ, RIMOC1, RIN3, RIOK3, RNF114, RNF149, RNU11, RNU12, RPIA, RPL10A, RPL13A, RPL18, RPL3, RPL7,
RPS20, RPS24, RPS6KA2, RPS6KB2, RRP15, RSBN1, RUNX3, RUVBL2, S100PBP, SACM1L, SAMD8, SAMHD1, SARS1, SBF1, SBF2, SCPEP1, SDAD1, SDC4, SDHB, SDHD, SEC23A, SEC23IP, SEC61A2, SELENOP, SEPTIN8,
SERPINF1, SERTAD2, SESTD1, SETD5, SF3B2, SH2B2, SH3BP4, SH3BP5, SH3BP5L, SH3TC2, SHMT2, SIN3A, SKIL, SLC16A14, SLC19A2, SLC1A4, SLC1A7, SLC25A18, SLC25A27, SLC25A28, SLC25A30, SLC25A37, SLC25A39, SLC33A1, SLC35B4,
SLC35E3, SLC38A2, SLC38A7, SLC46A3, SLC49A3, SLC7A1, SLC7A11, SLC9A9, SLPI, SMAD6, SMAD7, SMARCAD1, SMC4, SMG8, SMIM3, SNAI2, SNAI3, SNORA2B, SNORD43, SNX33, SNX7, SOAT2, SPAG5, SPATA1, SPATA2,
SPEN, SPG21, SPHK2, SPINK13, SPRED1, SPRY4, SPSB2, SPTY2D1, SQSTM1, SRSF1, SRSF2, SS18L2, SSU72, STARD5, STAT1, STAT3, STEAP1, STK25, STK32A, STK40, STMN1, STON1, SUMO1, SURF6, SYNCRIP,
SYT17, TAC4, TACO1, TAF15, TAF5, TARS1, TBCE, TBL1X, TCTA, TET3, TEX261, TGIF1, THAP6, THCYTX, THEM4, THUMPD1, THYN1, TIMM8B, TIMP1, TM9SF4, TMC6, TMC8, TMEM33, TMTC2, TNC,
TNFAIP2, TNFAIP6, TNFRSF1A, TNPO1, TNS2, TOMM6, TOR3A, TPX2, TRAM1L1, TRAPPC1, TRIB1, TRIB3, TRIM16, TRIM46, TTC21B, TTC27, TTC9C, TTLL11, TUBA1C, TUBB6, TXLNB, TXLNG, TXN, TXNDC12, UBA3,
UBB, UBE2F, UBE2G2, UBE2L3, UBE2M, UBR3, UBR4, UBR5, UGP2, ULK2, UQCRQ, USP11, USP2, USP36, USP44, UVSSA, VAPB, VARS1, VIM, VPS26A, VPS36, WARS1, WBP1L, WDR25, WDR90,
WWTR1, XBP1, XPOT, XRCC5, XRCC6, YARS1, YBX3, YWHAB, YWHAG, ZBTB10, ZBTB18, ZBTB38, ZBTB44, ZBTB7B, ZC3H18, ZC3HAV1, ZCCHC2, ZDHHC24, ZFP1, ZFYVE26, ZHX2, ZNF282, ZNF526, ZNF598, ZNF623,
ZNF672, ZNF697, ZNF707, ZRSR2P1, ZWINT
